PD230666
Homo sapiens, Probes & Drugs

Targets (11):
- ALOX15 (arachidonate 15-lipoxygenase): biochemical pActivity 4.5
- POLB (DNA polymerase beta): biochemical pActivity 4.1
- ALDH1A1 (aldehyde dehydrogenase 1 family member A1): biochemical pActivity 4.65
- KDM4E (lysine demethylase 4E): biochemical pActivity 4.75
- MAPK1 (mitogen-activated protein kinase 1): biochemical pActivity 4.4
- GAA (alpha glucosidase): biochemical pActivity 4.4
- CASP7 (caspase 7): biochemical pActivity 4.6
- CASP1 (caspase 1): biochemical pActivity 4.7
- GLA (galactosidase alpha): biochemical pActivity 4.4
- HPGD (15-hydroxyprostaglandin dehydrogenase): biochemical pActivity 4.6
- GPR55 (G protein-coupled receptor 55): biochemical pActivity 5.3
